regulation of systemic arterial blood pressure by vasopressin
Canis lupus familiaris, Gene Ontology annotations

The regulation of blood pressure mediated by the signaling molecule vasopressin. Vasopressin is produced in the hypothalamus, and affects vasoconstriction, and renal water transport.

Identifier: GO:0001992
Synonyms: blood pressure regulation by vasopressin
Parent terms: is a regulation of systemic arterial blood pressure by hormone
Aspect: biological process
Evidence codes: IEA electronic annotation

Genes annotated directly: involved in, IEA (4):
- AVPR1A (arginine vasopressin receptor 1A)
- AVPR1B (arginine vasopressin receptor 1B)
- AVPR2 (arginine vasopressin receptor 2)
- OXTR (oxytocin receptor)
